# Motor symptoms

Organism: Homo sapiens
Source: DisGeNET, all sources
Class: Sign or Symptom

Score 0.1 to 0.3 (5):
LRP2, SLC6A3, SNCA, SOD1, MCF2L

Score below 0.1, mostly text-mined (95):
- LRRK2 (leucine rich repeat kinase 2)
- TH (tyrosine hydroxylase)
- EEF1A2 (eukaryotic translation elongation factor 1 alpha 2)
- GBA1 (glucosylceramidase beta 1)
- HTT (huntingtin)
- PAFAH1B1 (platelet activating factor acetylhydrolase 1b regulatory subunit 1)
- YWHAE (tyrosine 3-monooxygenase/tryptophan 5-monooxygenase activation protein epsilon)
- SF3B1 (splicing factor 3b subunit 1)
- TET2 (tet methylcytosine dioxygenase 2)
- ASXL1 (ASXL transcriptional regulator 1)
- IGFALS (insulin like growth factor binding protein acid labile subunit)
- MAOB (monoamine oxidase B)
- MAPT (microtubule associated protein tau)
- SGCA (sarcoglycan alpha)
- PDE10A (phosphodiesterase 10A)
- APOE (apolipoprotein E)
- AR (androgen receptor)
- TOR1A (torsin family 1 member A)
- FMR1 (fragile X messenger ribonucleoprotein 1)
- GDNF (glial cell derived neurotrophic factor)
- GRM4 (glutamate metabotropic receptor 4)
- ATXN3 (ataxin 3)
- SGCE (sarcoglycan epsilon)
- SMUG1 (single-strand-selective monofunctional uracil-DNA glycosylase 1)
- ADORA2A (adenosine A2a receptor)
- FAS (Fas cell surface death receptor)
- ATP1A3 (ATPase Na+/K+ transporting subunit alpha 3)
- BDNF (brain derived neurotrophic factor)
- BMX (BMX non-receptor tyrosine kinase)
- CAT (catalase)
- CTSC (cathepsin C)
- CLCN1 (chloride voltage-gated channel 1)
- CNR2 (cannabinoid receptor 2)
- CP (ceruloplasmin)
- CSF2 (colony stimulating factor 2)
- DRD3 (dopamine receptor D3)
- ERCC2 (ERCC excision repair 2, TFIIH core complex helicase subunit)
- GBA1LP (glucosylceramidase beta 1 like, pseudogene)
- GCLM (glutamate-cysteine ligase modifier subunit)
- GRIN2B (glutamate ionotropic receptor NMDA type subunit 2B)
- GRM1 (glutamate metabotropic receptor 1)
- GRM5 (glutamate metabotropic receptor 5)
- HSPB1 (heat shock protein family B (small) member 1)
- HSPB2 (heat shock protein family B (small) member 2)
- L1CAM (L1 cell adhesion molecule)
- LAMC2 (laminin subunit gamma 2)
- MOG (myelin oligodendrocyte glycoprotein)
- MSX1 (msh homeobox 1)
- MTX1 (metaxin 1)
- NBN (nibrin)
- NEFL (neurofilament light chain)
- NOS2 (nitric oxide synthase 2)
- NOVA1 (NOVA alternative splicing regulator 1)
- PDE1B (phosphodiesterase 1B)
- PDGFB (platelet derived growth factor subunit B)
- PENK (proenkephalin)
- PFN1 (profilin 1)
- PPARG (peroxisome proliferator activated receptor gamma)
- PSEN1 (presenilin 1)
- PTEN (phosphatase and tensin homolog)
- RRAD (RRAD, Ras related glycolysis inhibitor and calcium channel regulator)
- SLC2A1 (solute carrier family 2 member 1)
- SNAP25 (synaptosome associated protein 25)
- SNCB (synuclein beta)
- SNCG (synuclein gamma)
- TAF1 (TATA-box binding protein associated factor 1)
- TGM2 (transglutaminase 2)
- TNF (tumor necrosis factor)
- TNFRSF1B (TNF receptor superfamily member 1B)
- TYMS (thymidylate synthetase)
- UGT8 (UDP glycosyltransferase 8)
- SYNJ1 (synaptojanin 1)
- HSPB3 (heat shock protein family B (small) member 3)
- ADAMTS2 (ADAM metallopeptidase with thrombospondin type 1 motif 2)
- SPTLC1 (serine palmitoyltransferase long chain base subunit 1)
- PPARGC1A (PPARG coactivator 1 alpha)
- KLK8 (kallikrein related peptidase 8)
- TARDBP (TAR DNA binding protein)
- REM1 (RRAD and GEM like GTPase 1)
- PYCARD (PYD and CARD domain containing)
- NT5C3A (5'-nucleotidase, cytosolic IIIA)
- DCDC2 (doublecortin domain containing 2)
- THAP1 (THAP domain containing 1)
- SLC17A7 (solute carrier family 17 member 7)
- PDSS2 (decaprenyl diphosphate synthase subunit 2)
- PINK1 (PTEN induced kinase 1)
- DUSP26 (dual specificity phosphatase 26)
- PANK2 (pantothenate kinase 2)
- C19orf12 (chromosome 19 open reading frame 12)
- DCLK3 (doublecortin like kinase 3)
- ZNF160 (zinc finger protein 160)
- RLS1 (Restless legs syndrome, susceptibility to)
- CALHM1 (calcium homeostasis modulator 1)
- MIR137 (microRNA 137)
- CCR2 (C-C motif chemokine receptor 2)

UMLS: C0426980
